# perinatal necrotizing enterocolitis

Organism: Homo sapiens
Source: Rat Genome Database disease ontology annotations
Evidence codes: EXP inferred from experiment; IDA direct assay; IEP expression pattern; ISO sequence orthology

ENTEROCOLITIS with extensive ulceration (ULCER) and NECROSIS. It is observed primarily in LOW BIRTH WEIGHT INFANT.

Genes annotated directly (46):
- NOS2 (nitric oxide synthase 2): EXP from CTD PMID:17923197
- ALDH2 (aldehyde dehydrogenase 2 family member): EXP from CTD PMID:18806098
- TJP1 (tight junction protein 1): ISO PMID:19390485
- TLR7 (toll like receptor 7): ISO PMID:19608731
- TLR6 (toll like receptor 6): ISO PMID:19608731
- SNAI3 (snail family transcriptional repressor 3): EXP from CTD PMID:18806098
- IL6 (interleukin 6): treatment, ISO PMID:20501441
- CD14 (CD14 molecule): IEP PMID:19824106 | disease progression, ISO PMID:19824106
- IL18 (interleukin 18): ISO PMID:12032269; ISO PMID:12529262; ISO PMID:17947451; 1 more
- IL1B (interleukin 1 beta): ISO PMID:23158403
- PTAFR (platelet activating factor receptor): treatment, ISO PMID:17515866
- SOD2 (superoxide dismutase 2): EXP from CTD PMID:18806098
- IL10RB (interleukin 10 receptor subunit beta): ISO PMID:21240009
- HSPA9 (heat shock protein family A (Hsp70) member 9): EXP from CTD PMID:18806098
- TLR4 (toll like receptor 4): EXP from CTD PMID:23650378; ISO PMID:19608731; ISO PMID:21240009
- CRYL1 (crystallin lambda 1): EXP from CTD PMID:18806098
- HBEGF (heparin binding EGF like growth factor): EXP from CTD PMID:16567187 | treatment, IDA PMID:18607263
- ENO1 (enolase 1): EXP from CTD PMID:18806098
- TNF (tumor necrosis factor): IEP PMID:19824106; ISO PMID:16269520; ISO PMID:20501441
- BECN1 (beclin 1): IEP PMID:20539009
- PLAUR (plasminogen activator, urokinase receptor): IEP PMID:1304722
- TLR1 (toll like receptor 1): ISO PMID:19608731
- EGF (epidermal growth factor): treatment, ISO PMID:18607263; ISO PMID:19390485
- LGALS2 (galectin 2): EXP from CTD PMID:18806098
- PARK7 (Parkinsonism associated deglycase): EXP from CTD PMID:18806098
- CD40LG (CD40 ligand): ISO PMID:21240009
- SORD (sorbitol dehydrogenase): EXP from CTD PMID:18806098
- AKR1A1 (aldo-keto reductase family 1 member A1): EXP from CTD PMID:18806098
- PARP1 (poly(ADP-ribose) polymerase 1): IEP PMID:21399558 | severity, ISO PMID:21399558
- IKBKG (inhibitor of nuclear factor kappa B kinase regulatory subunit gamma): treatment, ISO PMID:17426653
- NOD2 (nucleotide binding oligomerization domain containing 2): ISO PMID:20580721
- BNIP3 (BCL2 interacting protein 3): IEP PMID:16002567
- TLR9 (toll like receptor 9): ISO PMID:19608731
- ABCB1 (ATP binding cassette subfamily B member 1): susceptibility, ISO PMID:21788941
- TUBB (tubulin beta class I): ISO from CTD PMID:18806098
- LTF (lactotransferrin): EXP from CTD PMID:16640825
- TLR3 (toll like receptor 3): ISO PMID:19608731
- NOS3 (nitric oxide synthase 3): EXP from CTD PMID:23650378
- TLR5 (toll like receptor 5): ISO PMID:19608731
- CD40 (CD40 molecule): ISO PMID:21240009
- IL10 (interleukin 10): ISO PMID:22450025 | treatment, ISO PMID:23783008
- MUC2 (mucin 2, oligomeric mucus/gel-forming): ISO PMID:20501441
- ACADM (acyl-CoA dehydrogenase medium chain): EXP from CTD PMID:18806098
- MAP3K5 (mitogen-activated protein kinase kinase kinase 5): IEP PMID:20716917
- TLR2 (toll like receptor 2): ISO PMID:19608731
- OAT (ornithine aminotransferase): EXP from CTD PMID:18806098

Identifier: DOID:8677
Synonyms: NEC; necrotizing enterocolitis; necrotizing enterocolitis in fetus or newborn; perinatal necrotising enterocolitis; pseudomembranous enterocolitis in newborn
Parent terms: is a Enterocolitis
